Disease: Lymphadenopathy
Species: Rattus norvegicus
Database: Rat Genome Database disease ontology annotations
Description: Disease of LYMPH NODES which are abnormal in size, number or consistency.
Identifier: DOID:9004150
Synonyms: adenopathies; adenopathy; lymphadenopathies
Parent terms: is a lymph node disease
Child terms with annotated genes: immunodeficiency 94 (1); Immunoblastic Lymphadenopathy (4); Autoinflammation with Episodic Fever and Lymphadenopathy (1)
Evidence codes: ISO sequence orthology

Genes annotated directly (11):
- Cd3g (CD3 gamma subunit of T-cell receptor complex): ISO from ClinVar PMID:28492532
- Ctla4 (cytotoxic T-lymphocyte-associated protein 4): ISO from ClinVar PMID:25741868 | treatment, ISO PMID:10676886
- Cybb (cytochrome b-245 beta chain): ISO from ClinVar PMID:25741868
- Fas (Fas cell surface death receptor): ISO from ClinVar PMID:18948840
- Gck (glucokinase): ISO from ClinVar PMID:12050210
- Ikbkg (inhibitor of nuclear factor kappa B kinase regulatory subunit gamma): ISO from ClinVar PMID:25741868
- Lrba (LPS responsive beige-like anchor protein): ISO from ClinVar PMID:25741868
- Osmr (oncostatin M receptor): ISO from ClinVar PMID:25741868
- Plaa (phospholipase A2, activating protein): ISO from ClinVar PMID:16199547
- Spink1 (serine peptidase inhibitor, Kazal type 1): ISO from ClinVar PMID:10691414
- Ung (uracil-DNA glycosylase): ISO from ClinVar PMID:25741868

Further genes annotated to more specific terms (6):
Il6st, Idh2, Ripk1, Rhoa, Dnmt3a, Tet2
